Erlotinib
Homo sapiens, DSigDB

Evidence: kinase inhibitor profiling, FDA panel

Targets (35):
- ABL1 (ABL proto-oncogene 1, non-receptor tyrosine kinase): Kd 58.0 nM; Kd 76.0 nM; Kd 89.0 nM; Kd 330.0 nM
- ABL2 (ABL proto-oncogene 2, non-receptor tyrosine kinase): Kd 200.0 nM
- AURKC (aurora kinase C): Kd 600.0 nM
- BLK (BLK proto-oncogene, Src family tyrosine kinase): Kd 190.0 nM
- CIT (citron rho-interacting serine/threonine kinase): Kd 680.0 nM
- CSNK1E (casein kinase 1 epsilon): Kd 500.0 nM
- DDR1 (discoidin domain receptor tyrosine kinase 1): Kd 790.0 nM
- EGFR (epidermal growth factor receptor): Kd 140.0 nM; Kd 0.48 nM; Kd 1.6 nM; Kd 190.0 nM
- EPHA5 (EPH receptor A5): Kd 710.0 nM
- EPHA6 (EPH receptor A6): Kd 440.0 nM
- EPHA8 (EPH receptor A8): Kd 940.0 nM
- ERBB4 (erb-b2 receptor tyrosine kinase 4): Kd 230.0 nM
- FLT3 (fms related receptor tyrosine kinase 3): Kd 350.0 nM; Kd 500.0 nM; Kd 130.0 nM; Kd 820.0 nM
- GAK (cyclin G associated kinase): Kd 3.1 nM
- HIPK4 (homeodomain interacting protein kinase 4): Kd 960.0 nM
- JAK3 (Janus kinase 3): Kd 700.0 nM
- LCK (LCK proto-oncogene, Src family tyrosine kinase): Kd 250.0 nM
- LTK (leukocyte receptor tyrosine kinase): Kd 890.0 nM
- LYN (LYN proto-oncogene, Src family tyrosine kinase): Kd 530.0 nM
- MAP2K5 (mitogen-activated protein kinase kinase 5): Kd 96.0 nM
- MAP3K19 (mitogen-activated protein kinase kinase kinase 19): Kd 25.0 nM
- MERTK (MER proto-oncogene, tyrosine kinase): Kd 980.0 nM
- MKNK1 (MAPK interacting serine/threonine kinase 1): Kd 690.0 nM
- MKNK2 (MAPK interacting serine/threonine kinase 2): Kd 1000.0 nM
- MYLK2 (myosin light chain kinase 2): Kd 970.0 nM
- PIP4K2C (phosphatidylinositol-5-phosphate 4-kinase type 2 gamma): Kd 1000.0 nM
- RET (ret proto-oncogene): Kd 330.0 nM
- RIPK2 (receptor interacting serine/threonine kinase 2): Kd 680.0 nM
- SLK (STE20 like kinase): Kd 26.0 nM
- SRC (SRC proto-oncogene, non-receptor tyrosine kinase): Kd 700.0 nM
- STK10 (serine/threonine kinase 10): Kd 19.0 nM
- TIE1 (tyrosine kinase with immunoglobulin like and EGF like domains 1): Kd 850.0 nM
- TNK1 (tyrosine kinase non receptor 1): Kd 630.0 nM
- TNNI3K (TNNI3 interacting kinase): Kd 570.0 nM
- ULK3 (unc-51 like kinase 3): Kd 920.0 nM
